# GO0060415 muscle tissue morphogenesis

Organism: Homo sapiens
Source: miEAA, miRWalk GO mature

microRNAs (6):
hsa-miR-1180-3p, hsa-miR-148b-3p, hsa-miR-27b-3p, hsa-miR-484, hsa-miR-744-5p, hsa-miR-9-5p
